Gene set: bcl11b
Organism: Homo sapiens
Source: Harmonizome dataset GeneRIF Biological Term Annotations
Set type: biological term
Association: gene-biological term associations from literature-supported statements describing functions of genes
Measurement: association by literature curation
B-cell CLL/lymphoma 11B (zinc finger protein). This gene encodes a C2H2-type zinc finger protein and is closely related to BCL11A, a gene whose translocation may be associated with B-cell malignancies. Although the specific function of this gene has not been determined, the encoded protein is known to be a transcriptional repressor, and is regulated by the NURD nucleosome remodeling and histone deacetylase complex. Four alternatively spliced transcript variants encoding distinct isoforms have been found for this gene. [provided by RefSeq, Aug 2013] (NCBI Entrez Gene Database, 64919)

Genes (11):
- BCL11B (BCL11 transcription factor B)
- BCL2L1 (BCL2 like 1)
- CREBBP (CREB binding lysine acetyltransferase)
- FLT3 (fms related receptor tyrosine kinase 3)
- MDM2 (MDM2 proto-oncogene)
- NKX2-5 (NK2 homeobox 5)
- NOTCH1 (notch receptor 1)
- SPRY1 (sprouty RTK signaling antagonist 1)
- TLX1 (T cell leukemia homeobox 1)
- TLX3 (T cell leukemia homeobox 3)
- TP53 (tumor protein p53)
